GO term: phosphocholine phosphatase activity
Species: Pseudomonas aeruginosa PAO1
Database: Gene Ontology annotations
Description: Catalysis of the reaction: phosphocholine + H2O = choline + phosphate.
Identifier: GO:0052731
Parent terms: is a phosphatase activity
Aspect: molecular function
Evidence codes: EXP inferred from experiment

Genes annotated directly (1):
- pchP (phosphorylcholine phosphatase): enables, EXP PMID:10387109; EXP PMID:15886911; EXP PMID:17106798; EXP PMID:2116592
